Compound: PMID20873740C18
Species: Homo sapiens
Database: Probes & Drugs

Targets (17):
- CCNE1 (cyclin E1): biochemical pActivity 5.57
- CDK2 (cyclin dependent kinase 2): biochemical pActivity 5.57
- TAOK1 (TAO kinase 1): inhibitor; biochemical pActivity 6.38
- PRKCB (protein kinase C beta): biochemical pActivity 5.43
- CCNE2 (cyclin E2): biochemical pActivity 5.57
- JAK2 (Janus kinase 2): biochemical pActivity 5.49
- CCNT1 (cyclin T1): biochemical pActivity 6.41
- IKBKB (inhibitor of nuclear factor kappa B kinase subunit beta): biochemical pActivity 5.42
- CDK1 (cyclin dependent kinase 1): biochemical pActivity 5.51
- CDK9 (cyclin dependent kinase 9): biochemical pActivity 6.41
- CCNB1 (cyclin B1): biochemical pActivity 5.51
- CCNA1 (cyclin A1): biochemical pActivity 5.55
- GSK3B (glycogen synthase kinase 3 beta): biochemical pActivity 5.86
- CDC7 (cell division cycle 7): inhibitor; biochemical pActivity 7.66
- CCNB3 (cyclin B3): biochemical pActivity 5.51
- CCNB2 (cyclin B2): biochemical pActivity 5.51
- CCNA2 (cyclin A2): biochemical pActivity 5.55
